PMC10115638-41591 2023 2255 MOESM4 ESM.xlsx-LGG MYB L1 deletions-Unnamed 2 MYB
Homo sapiens, Enrichr library Rummagene transcription factors

Study: PMC10115638
Set type: gene sets mined from supplementary tables of open-access papers
Resource: https://rummagene.com/

Genes (57):
OR10AG1, OR4A15, OR4A5, OR4A8, OR4C11, OR4C15, OR4C16, OR4C6, OR4P4, OR4S2, OR5AP2, OR5AR1, OR5AS1, OR5D14, OR5D18, OR5I1, OR5J2, OR5L1, OR5L2, OR5M1, OR5M10, OR5M11, OR5M3, OR5M8, OR5M9,
OR5T1, OR5T2, OR5T3, OR5W2, OR8H1, OR8H2, OR8H3, OR8I2, OR8J2, OR8J3, OR8K1, OR8K3, OR8K5, OR8U1, OR8U3, OR8U8, OR8U9, OR9G1, OR9G4, TRIM43, TRIM43B, TRIM49, TRIM49B, TRIM49C, TRIM49D1,
TRIM49D2, TRIM51, TRIM51G, TRIM64, TRIM64B, TRIM64C, TRIM77
